# volume-sensitive anion channel activity

Organism: Sus scrofa
Source: Gene Ontology annotations
Aspect: molecular function
Evidence codes: IBA biological aspect of ancestor; IEA electronic annotation

Enables the transmembrane transfer of a monoatomic anion by a volume-sensitive channel. A volume-sensitive channel is a channel that responds to changes in the volume of a cell.

Genes annotated directly (5):
- LRRC8E (leucine rich repeat containing 8 VRAC subunit E): enables, IEA
- LRRC8A (leucine rich repeat containing 8 VRAC subunit A): enables, IBA; IEA
- LRRC8C (leucine rich repeat containing 8 VRAC subunit C): contributes to, IEA | enables, IEA
- LRRC8D (leucine rich repeat containing 8 VRAC subunit D): enables, IBA; IEA
- LRRC8B (leucine rich repeat containing 8 VRAC subunit B): contributes to, IEA | enables, IBA

Further genes annotated to more specific terms (4):
- CLCN3 (chloride voltage-gated channel 3)
- TTYH1 (tweety family member 1)
- TTYH2 (tweety family member 2)
- TTYH3 (tweety family member 3)

Identifier: GO:0005225
Parent terms: is a monoatomic anion channel activity
Child terms with annotated genes: volume-sensitive chloride channel activity (4)
